# positive regulation of polyamine transmembrane transport

Organism: Rattus norvegicus
Source: Gene Ontology annotations
Aspect: biological process
Evidence codes: IBA biological aspect of ancestor; ISO sequence orthology; ISS sequence or structural similarity

Any process that activates or increases the frequency, rate or extent of polyamine transmembrane transport.

Genes annotated directly (3):
- Azin1 (antizyme inhibitor 1): involved in, IBA; ISO
- Azin2 (antizyme inhibitor 2): involved in, ISS; IBA; ISO
- Ldc1 (leucine decarboxylase 1): involved in, IBA

Identifier: GO:1902269
Synonyms: up regulation of polyamine transmembrane transport; up-regulation of polyamine transmembrane transport; upregulation of polyamine transmembrane transport
Parent terms: is a positive regulation of transmembrane transport; is a regulation of polyamine transmembrane transport
Regulates: positively regulates polyamine transmembrane transport
